Neutrophil, Spleen
Mus musculus, CellMarker 2.0

Cell Ontology: CL:0000775
Papers: A novel Ly6C/Ly6G-based strategy to analyze the mouse splenic myeloid compartment. Cytometry. Part A : the journal of the International Society for Analytical 2012 (PMID 22213571) | Dysregulated Immunometabolism Is Associated with the Generation of Myeloid-Derived Suppressor Cells in Staphylococcusaureus Chronic Infection. Journal of innate immunity 2021 (PMID 34763332)
Tissue: Spleen
Condition: normal

Marker genes (6):
- Ccl6 (C-C motif chemokine ligand 6): experiment (PMID 34763332)
- Il1b (interleukin 1 beta): experiment (PMID 34763332)
- Ly6g (lymphocyte antigen 6 family member G): experiment (PMID 34763332)
- S100a8 (S100 calcium binding protein A8 (calgranulin A)): experiment (PMID 34763332)
- SSC: experiment (PMID 22213571)
- Wfdc21 (WAP four-disulfide core domain 21): experiment (PMID 34763332)
